Organism: Mus musculus
Source: Gene Ontology annotations
Aspect: biological process
Evidence codes: IEA electronic annotation; ISO sequence orthology; ISS sequence or structural similarity

Genes annotated directly (1):
- Slc22a16 (solute carrier family 22 (organic cation transporter), member 16): involved in, ISS; ISO

Genes annotated directly: involved in, IEA (4):
- Slc22a3 (solute carrier family 22 (organic cation transporter), member 3)
- Slc22a1 (solute carrier family 22 (organic cation transporter), member 1)
- Slc45a4 (solute carrier family 45, member 4)
- Pou2f2 (POU domain, class 2, transcription factor 2)

GO term: spermidine transmembrane transport
The process in which spermidine is transported across a membrane.
Identifier: GO:1903711
Parent terms: is a spermidine transport; is a polyamine transmembrane transport
